Cell type: Tendon Progenitor, Tendon
Species: Mus musculus
Database: CellMarker 2.0
Cell Ontology: CL:0002351
Papers: Cell-specific alterations in Pitx32 regulatory landscape activation caused by the loss of a single enhancer. Nature communications 2021 (PMID 34903763)
Tissue: Tendon
Condition: normal

Marker genes (3):
- Shox2 (SHOX homeobox 2): experiment (PMID 34903763)
- Scx (scleraxis scleraxis bHLH transcription factor): experiment (PMID 34903763)
- Osr1 (odd-skipped related transcription factor 1): experiment (PMID 34903763)
